Organism: Homo sapiens
Source: miEAA, GO Annotations indirect mature

microRNAs (2):
hsa-miR-30a-3p hsa-miR-335-5p

microRNA set: negative regulation of stem cell proliferation (GO:2000647)
